Organism: Drosophila melanogaster
Source: Alliance of Genome Resources disease annotations
Evidence codes: IEA electronic annotation

Associated genes (2):
- btl (breathless): implicated via orthology, IEA based on FGFR2 (Hsa)
- htl (heartless): implicated via orthology, IEA based on FGFR2 (Hsa)

Disease: Antley-Bixler syndrome without disordered steroidogenesis
An Antley-Bixler syndrome that has material basis in heterozygous mutation in a fibroblast growth factor receptor gene, FGFR2, on chromosome 10q26 and is an exclusively skeletal form of Antley-Bixler syndrome.
Identifier: DOID:0081290
Synonyms: ABS2; Antley-Bixler syndrome without genital anomalies or disordered steroidogenesis
Parent terms: is a autosomal dominant disease; is a Antley-Bixler syndrome
